ANXA5
Homo sapiens, miEAA, miRTarBase mature

microRNAs (20):
- hsa-miR-124-3p
- hsa-miR-1277-5p
- hsa-miR-190a-3p
- hsa-miR-224-3p
- hsa-miR-2682-3p
- hsa-miR-26b-5p
- hsa-miR-302a-5p
- hsa-miR-3148
- hsa-miR-330-5p
- hsa-miR-3688-3p
- hsa-miR-410-3p
- hsa-miR-4435
- hsa-miR-4694-3p
- hsa-miR-4755-3p
- hsa-miR-5011-5p
- hsa-miR-522-3p
- hsa-miR-6124
- hsa-miR-6781-3p
- hsa-miR-6819-3p
- hsa-miR-6877-3p
